microRNA set: EPM2AIP1
Species: Homo sapiens
Database: miEAA, miRTarBase mature

microRNAs (62):
- hsa-miR-1208
- hsa-miR-1233-5p
- hsa-miR-1277-5p
- hsa-miR-1290
- hsa-miR-142-3p
- hsa-miR-15a-5p
- hsa-miR-15b-5p
- hsa-miR-16-5p
- hsa-miR-190a-3p
- hsa-miR-1910-3p
- hsa-miR-192-5p
- hsa-miR-195-5p
- hsa-miR-21-5p
- hsa-miR-219b-3p
- hsa-miR-2681-5p
- hsa-miR-2682-5p
- hsa-miR-302f
- hsa-miR-30c-1-3p
- hsa-miR-30c-2-3p
- hsa-miR-3117-5p
- hsa-miR-32-5p
- hsa-miR-320a-3p
- hsa-miR-320b
- hsa-miR-34b-5p
- hsa-miR-3714
- hsa-miR-3942-5p
- hsa-miR-423-5p
- hsa-miR-424-5p
- hsa-miR-425-5p
- hsa-miR-4422
- hsa-miR-4423-3p
- hsa-miR-4476
- hsa-miR-449c-5p
- hsa-miR-452-5p
- hsa-miR-4661-5p
- hsa-miR-4676-3p
- hsa-miR-4703-5p
- hsa-miR-497-5p
- hsa-miR-5011-5p
- hsa-miR-520d-5p
- hsa-miR-524-5p
- hsa-miR-5579-3p
- hsa-miR-570-3p
- hsa-miR-590-5p
- hsa-miR-605-3p
- hsa-miR-6511a-5p
- hsa-miR-6731-5p
- hsa-miR-6778-5p
- hsa-miR-6788-5p
- hsa-miR-6807-5p
- hsa-miR-6808-5p
- hsa-miR-6835-3p
- hsa-miR-6838-5p
- hsa-miR-6876-5p
- hsa-miR-6878-5p
- hsa-miR-6893-5p
- hsa-miR-760
- hsa-miR-8085
- hsa-miR-892c-3p
- hsa-miR-92a-3p
- hsa-miR-92b-3p
- hsa-miR-940
